Organism: Homo sapiens
Source: miEAA, miRTarBase mature

microRNAs (32):
hsa-miR-5194, hsa-miR-6799-3p, hsa-miR-328-3p, hsa-miR-3173-5p, hsa-miR-942-3p, hsa-miR-3184-5p, hsa-miR-6775-3p, hsa-miR-423-5p, hsa-miR-194-3p, hsa-miR-6738-5p, hsa-miR-377-5p, hsa-miR-6851-3p, hsa-miR-4728-5p, hsa-miR-7845-5p, hsa-miR-335-5p, hsa-miR-877-3p, hsa-miR-6734-5p, hsa-miR-423-3p, hsa-miR-3150b-3p, hsa-miR-4475, hsa-miR-744-5p, hsa-miR-1914-3p, hsa-miR-6731-5p, hsa-miR-6834-5p, hsa-miR-1226-5p,
hsa-miR-4784, hsa-miR-1291, hsa-miR-6086, hsa-miR-3175, hsa-miR-8085, hsa-miR-96-5p, hsa-miR-320a-3p

microRNA set: ARHGEF2
